# Tetrapoda: First four limbed Vertebrates and Descendents

Organism: Homo sapiens
Source: Enrichr library HomoloGene
Set type: genes grouped by the oldest clade in which they have homologs
Resource: http://www.ncbi.nlm.nih.gov/homologene

Genes (1483):
A2ML1, A4GNT, ABCA8, ABHD15, AC011718.2, ACOT2, ACOX2, ACP4, ACR, ACTRT2, ACVR1C, ADAM28, ADAM9, ADAMTS14, ADAMTS15, ADAMTS19, ADAMTS20, ADAMTS4, ADAMTSL1, ADAMTSL5, ADCY4, ADCYAP1, ADGRB1, ADGRB2, ADGRE1,
ADGRF3, ADGRF5, ADGRG1, ADH1A, ADH1B, ADH1C, ADH6, ADM, ADNP2, ADPRH, AEBP1, AEN, AFAP1L1, AFF3, AGGF1, AGPAT2, AGR3, AGTR1, AHCTF1, AHDC1, AHRR, AKAP13, AKAP7, AKAP8L, AKAP9,
AKR1D1, AKT1S1, ALB, ALPK1, ALS2CL, AMBN, AMELY, AMER1, AMHR2, AMIGO2, AMMECR1L, AMOTL1, AMZ2, ANKRD13B, ANKRD17, ANKRD42, ANKRD60, ANKRD65, ANKS1A, ANKS6, ANKUB1, ANO4, ANP32A, ANXA10, ANXA9,
AOAH, AOX1, APBA3, APLF, APOA5, APOBEC4, APOE, APOLD1, APOM, AQP5, AR, ARC, AREG, ARFGAP3, ARHGAP22, ARHGAP8, ARHGDIG, ARHGEF1, ARHGEF10L, ARHGEF26, ARHGEF40, ARID3B, ARID4A, ARL14EP, ARL14EPL,
ARL6IP6, ARNT, ARRDC4, ARSL, ART1, ART3, ART5, ASAP3, ASB11, ASB9, ASIC5, ASTN2, ASXL3, ATF7IP, ATOH8, ATOSB, ATP10B, ATP12A, ATP13A4, ATP13A5, ATP2C2, ATP4B, ATP6V0D2, ATP6V1C2, ATP6V1G3,
ATP8B3, ATP9A, ATXN7L1, AVPI1, AXL, AZIN2, B3GNT6, B4GALNT2, BAALC, BACH1, BAG4, BAZ2A, BCAS4, BCL2, BCL2L11, BCL2L14, BCL2L2, BCL3, BCL7C, BCLAF1, BCLAF3, BCORL1, BFAR, BICDL2, BICRA,
BIVM, BMF, BMPR1A, BNC2, BRD10, BRWD3, BSND, BST1, BTBD8, BTLA, BTN2A1, C10orf105, C14orf39, C14orf93, C16orf46, C17orf67, C18orf54, C19orf25, C1orf116, C1orf216, C1QTNF3, C1QTNF8, C1R, C1S, C2orf72,
C3orf52, C3orf80, C5AR1, C6orf118, C6orf136, C7orf57, C9, CA1, CA11, CA2, CA3, CADPS2, CALCB, CALD1, CAPN12, CAPN13, CAPN14, CARNS1, CARTPT, CASC3, CAST, CBLIF, CBLN2, CCDC112, CCDC117,
CCDC138, CCDC14, CCDC148, CCDC160, CCDC167, CCDC198, CCDC34, CCDC68, CCDC81, CCDC82, CCDC86, CCDC87, CCDC88A, CCHCR1, CCK, CCN3, CCNL2, CCP110, CD2, CD200R1, CD207, CD22, CD247, CD28, CD34,
CD37, CD3D, CD3E, CD40, CD40LG, CD44, CD6, CD74, CDC14B, CDC20B, CDC25B, CDC25C, CDCA3, CDCA5, CDH19, CDH20, CDH22, CDH9, CDHR3, CDHR4, CDHR5, CDK12, CDK13, CDK5R2, CDKL2,
CDON, CDX2, CDYL2, CEBPB, CEBPE, CECR2, CELA1, CELA3A, CELA3B, CELSR2, CENPA, CENPF, CENPH, CEP164, CEP192, CEP57L1, CEP95, CERS3, CFAP47, CFAP69, CFAP95, CFAP97, CFL1, CHAF1A, CHRDL1,
CHRNE, CHST4, CIBAR2, CILK1, CIMAP2, CIMIP6, CIMIP7, CKAP4, CLDN16, CLDN2, CLHC1, CLIP4, CLK1, CLK3, CLPS, CLSPN, CLTCL1, CMKLR1, CMTM5, CMYA5, CNBD2, CNDP1, CNP, CNPPD1, CNST,
COA1, COBL, COBLL1, COL16A1, COL18A1, COL19A1, COL26A1, COL27A1, COL3A1, COL6A5, COLEC10, COLQ, COPG1, COPS9, COX4I2, COX7B, CPNE9, CPT1B, CRIPTO, CRP, CRTC2, CRYBG1, CSF2RA, CSMD1, CST3,
CST7, CTLA4, CTNNA1, CTRC, CTSE, CTSW, CUL4A, CXCL12, CXCR6, CXorf38, CXorf58, CYP2D6, CYTL1, DAPL1, DBNDD1, DBP, DBX2, DCBLD1, DCBLD2, DCDC2B, DCX, DDIT3, DDIT4L, DDX25, DEK,
DEPDC1B, DES, DEUP1, DGKD, DHH, DHRS9, DIABLO, DIAPH3, DIDO1, DMPK, DMRTA1, DNAAF1, DNAAF2, DNAH11, DNAH14, DNAJC30, DNASE1L1, DND1, DNLZ, DOCK2, DOCK6, DOK5, DOP1B, DPF1, DPY19L4,
DPYSL2, DPYSL4, DRAXIN, DSC2, DSG4, DTX1, DUSP18, DUSP9, DYDC1, ECEL1, ECM1, EDA2R, EDN2, EEF1AKMT3, EFCAB12, EFCAB5, EFEMP2, EGFL8, EGLN2, EGR4, EIF4G1, EIF4G2, ELF5, ELK1, EME2,
EMID1, EML4, EMP1, ENDOD1, ENG, ENTR1, EPB41, EPB41L1, EPB42, EPCIP, EPGN, EPHA2, EPHA3, EPYC, ERBB3, ERCC6L, EREG, ERICH1, ERICH6, ERMARD, ERP27, ETAA1, ETV3, EVC, EVC2,
EYA4, F11, F12, FADS1, FAM120A, FAM13B, FAM161B, FAM162B, FAM167B, FAM169A, FAM174A, FAM174B, FAM177B, FAM184A, FAM184B, FAM227A, FAM227B, FAM230A, FAM241B, FAM3B, FAM3D, FAM53A, FANCD2OS, FANCM, FBF1,
FBN1, FBXL12, FBXO24, FBXO27, FBXO47, FCHSD1, FCRL3, FFAR4, FGD5, FGF1, FGF6, FGF9, FHL5, FIBIN, FIP1L1, FKBPL, FLACC1, FLNB, FLVCR2, FMN1, FMN2, FMNL3, FMO1, FMO2, FMO3,
FMO4, FOXC2, FOXD4L1, FOXI3, FOXJ2, FOXP2, FOXP3, FRMPD1, FSD2, FTL, FUT1, FUT2, FUT4, FXYD1, FXYD3, FYTTD1, FZD7, GALNT15, GALNT3, GAP43, GARRE1, GAS2L1, GAS2L3, GBP4, GCC2,
GCNT1, GCNT2, GEMIN6, GFRAL, GGT6, GIMD1, GIPR, GJA4, GJA5, GJB5, GJD3, GKN1, GLIPR1L1, GLP1R, GLP2R, GLYAT, GNB4, GNG4, GON4L, GORASP1, GPAT2, GPAT3, GPBP1, GPLD1, GPM6B,
GPR149, GPR150, GPR162, GPR33, GPR34, GPR65, GPR83, GPR87, GPRC5A, GPX2, GRAMD4, GRB7, GRIA2, GRIN3A, GSG1, GSTM1, GSTO2, GTF2I, GTF2IRD2, GTF2IRD2B, GTSE1, GUCA1C, GZF1, GZMA, HAGHL,
HARS2, HBA1, HBA2, HBG2, HCFC2, HDGF, HEBP1, HERC6, HES3, HES7, HGFAC, HHLA2, HIC2, HIGD1B, HIGD1C, HIPK1, HLA-DMB, HLA-DQA2, HLA-DQB1, HMCN2, HMGB3, HMGN4, HMGXB4, HNRNPA0, HNRNPLL,
HNRNPR, HNRNPUL2, HOPX, HOXA4, HOXA6, HOXA7, HOXA9, HOXB5, HOXD1, HOXD13, HOXD8, HPS4, HS3ST3A1, HSD11B1, HSD17B11, HSD17B13, HSPA12A, HTR3E, HUNK, ICAM5, IFITM10, IFITM5, IFNGR1, IFT43, IGFBP4,
IGFBPL1, IGLL1, IGLL5, IGSF10, IKZF3, IL13RA1, IL16, IL17A, IL17B, IL17C, IL17F, IL17RC, IL18R1, IL18RAP, IL1B, IL1R2, IL1RAP, IL20RB, IL22, IL34, IL5RA, IMPG1, INA, INCENP, INHBC,
INHBE, INSRR, INSYN2B, IQCK, IRAK2, ISG20L2, ITGA3, ITGA7, ITIH2, ITLN2, ITM2A, ITPKC, ITPR2, JAM2, JCAD, JCHAIN, JPH4, JUNB, KANK4, KBTBD13, KCNE2, KCNE3, KCNK17, KCNK4, KCNMB3,
KCNMB4, KCNQ4, KCNRG, KCNS2, KCTD18, KDM2B, KDM3A, KIAA0232, KIF18B, KIF24, KIF27, KITLG, KLB, KLF10, KLF9, KLHDC7B, KLHDC9, KLHL25, KLHL4, KLK11, KMT2A, KMT2D, KNDC1, KNG1, KRT12,
KRT13, KRT19, KRT24, KRT27, KRT35, KRT4, KRT5, KRT7, KRT77, KRT79, KY, LAG3, LAMA3, LAMB3, LAMB4, LAMP2, LAMP5, LAPTM5, LDAF1, LDLRAD1, LEP, LGALS12, LGALS2, LGALS4, LGALS9C,
LGI2, LHFPL1, LHFPL7, LMOD1, LMTK2, LMTK3, LMX1A, LOC100652824, LOC100996335, LOC100996415, LOC100996637, LOC101060157, LOC101927859, LOC101929070, LOC102288414, LOC102723475, LOC642643, LOC644070, LOC646730, LOC646862, LOC81691, LONRF3, LPAR5, LRIF1, LRRC14,
LRRC19, LRRC27, LRRC36, LRRC43, LRRC4B, LRRC52, LRRC70, LRRC8B, LRRC8E, LRRIQ4, LRRN4, LRRN4CL, LRRTM3, LRTOMT, LSM11, LSP1, LTA, LTC4S, LUC7L2, LURAP1L, LVRN, LYPD3, LYZ, MAFB, MALL,
MAN1C1, MAN2A1, MANSC4, MAOA, MAP2, MAP3K7, MAP4K1, MAP7D1, MAP7D2, MAP9, MAPT, MARCHF3, MARF1, MAS1, MATN3, MATN4, MATR3, MBD5, MCIDAS, MCUB, MCUR1, MED1, MED13L, MED25, MEDAG,
MEI1, MEIOC, METTL24, MEX3C, MFAP3, MFAP5, MGA, MICALL2, MID2, MIDEAS, MIEF2, MIMS2, MINK1, MISP, MLKL, MLLT3, MLLT6, MMP3, MMRN1, MNT, MORN1, MOSPD3, MPHOSPH8, MPHOSPH9, MPLKIP,
MPO, MPZL3, MREG, MSANTD3, MSL1, MSLN, MSR1, MTHFD2L, MTRES1, MUSTN1, MYBBP1A, MYH1, MYH3, MYLK3, MYNN, MYO18B, MYO1A, MYOZ3, N4BP2L1, NAA30, NAIP, NASP, NAT14, NAT8B, NCKAP5L,
NCOA1, NDST3, NEBL, NECAB3, NECTIN1, NEDD4, NEIL2, NEK5, NELFE, NEURL3, NEUROG3, NFE2, NFE2L3, NFIB, NFKB1, NFKBIZ, NGF, NHLH1, NHLRC1, NHLRC3, NHLRC4, NHSL3, NIN, NINL, NIPAL1,
NKAPD1, NLRC4, NLRP3, NNMT, NODAL, NOL4, NOS3, NOTCH3, NOVA2, NOXA1, NPAS2, NPM2, NPS, NR5A1, NRAP, NRIP3, NSG1, NSMCE3, NSUN7, NT5M, NTF4, NTS, NUMA1, NUP62, NXPE2,
NXPE4, NXPH3, NYAP1, OAZ2, OBI1, OC90, ODF2L, OLFM1, OMG, OPHN1, OR10A7, OR10G7, OR10R2, OR11H6, OR11L1, OR12D2, OR13H1, OR1G1, OR2B2, OR2D2, OR2F1, OR2F2, OR51E2, OR52B2, OR52N4,
OR5A2, OR5AR1, OR5AS1, OR5AU1, OR5V1, OR6B1, OR6C2, OR6N1, OR6N2, OR6P1, OSMR, OTOP3, OTOR, OTOS, OTUB2, OTUD4, OTULINL, OVOL3, OXT, P2RY14, P2RY2, PABIR2, PACRGL, PANK3, PARP10,
PARP11, PAX4, PBX2, PCDH18, PCDHA4, PCDHA6, PCDHGC4, PCDHGC5, PCED1B, PCGF2, PCSK6, PCYOX1L, PDE1B, PDE7B, PDIA2, PDILT, PER1, PGA3, PGA4, PGA5, PGBD4, PGPEP1L, PHC1, PHC3, PHF20,
PHF21B, PHF3, PHLDB3, PHLPP1, PHYHIP, PIAS3, PIGR, PIGY, PIGZ, PIM3, PIRT, PIWIL4, PKHD1, PKIA, PKN3, PLA2G2E, PLA2G4E, PLCB2, PLCL1, PLEKHF1, PLEKHO2, PLP1, PLXDC1, PMCH, PMEPA1,
PMFBP1, PMM1, PNISR, PNMA2, PNPLA1, POF1B, POLDIP3, POU2AF1, POU2AF3, POU3F4, PP2D1, PPARGC1A, PPHLN1, PPP1R14A, PPP1R14D, PPP1R17, PPP1R36, PPP1R3E, PPP4R2, PPP6R1, PRAG1, PRELID2, PRICKLE3, PRIMA1, PRL,
PROM2, PROSER1, PROSER2, PROZ, PRR11, PRR12, PRR5-ARHGAP8, PRRC2A, PRRX2, PRSS23, PRSS36, PRSS8, PSG7, PSKH2, PTGDR, PTK2B, PTPN14, PTPN22, PTPRM, PTPRT, PTTG1, PUM2, PYCARD, R3HDML, RAB11FIP1,
RAB29, RAB7B, RAI1, RAMP3, RANBP3L, RARRES1, RASA2, RASAL1, RASAL3, RASD2, RASGEF1A, RASL10A, RASSF3, RASSF7, RAVER1, RB1CC1, RBBP8, RBM11, RBM14, RBM15B, RBM23, RBM6, RBP5, RBPMS, REC114,
REC8, REEP4, REG4, RELB, REM2, REP15, RFTN1, RGS10, RGS13, RGS2, RHBDD2, RHBDD3, RHCE, RHD, RHEBL1, RHNO1, RHOB, RIMS2, RIN3, RING1, RITA1, RMDN2, RNF112, RNF125, RNF138,
RNF145, RNF149, RNF168, RNF186, RNF212B, RNF25, ROBO4, RPGRIP1, RPL22L1, RPL29, RPL3L, RPRD2, RPS19BP1, RPS29, RPUSD3, RSBN1L, RTN2, RTN4, RXFP4, S100A11, S100P, SACK1E, SACK1G, SALL2, SAMD9L,
SAP30, SAPCD2, SATL1, SAYSD1, SBK3, SCAF4, SCAND3, SCEL, SCHIP1, SCMH1, SCN3A, SCN9A, SCNN1A, SCNN1B, SCNN1D, SCRG1, SCRN1, SDC3, SDE2, SEC16B, SEL1L3, SELL, SEMA4A, SEMA4B, SENP7,
SEPTIN5, SERPINB11, SERPINB5, SERPINI2, SERTAD1, SERTAD4, SETDB2, SFRP4, SFTPB, SFTPC, SFTPD, SGCA, SH3RF2, SH3RF3, SHANK1, SHB, SHISA6, SHISA8, SHISAL2B, SHOC1, SHROOM3, SIAH3, SIDT1, SIGLEC1, SIGLEC10,
SIPA1, SKA3, SKOR1, SLC10A4, SLC10A6, SLC22A15, SLC22A23, SLC25A13, SLC25A2, SLC25A53, SLC26A7, SLC26A9, SLC2A5, SLC2A9, SLC30A6, SLC34A3, SLC35E2A, SLC38A1, SLC39A1, SLC39A12, SLC3A2, SLC4A1, SLC51A, SLC6A12, SLC6A20,
SLC6A7, SLC9A4, SLCO1B1, SLCO2A1, SLX4IP, SMCO1, SMDT1, SMG5, SMIM1, SMIM18, SMIM20, SMTN, SNCA, SNTA1, SNX11, SNX31, SOAT2, SORBS1, SOX13, SOX17, SPA17, SPATA2L, SPATA7, SPATS1, SPDYC,
SPIB, SPMAP1, SPMIP2, SPMIP4, SPMIP7, SPMIP8, SPTB, SPTBN4, SRSF10, SRSF12, SRSF3, SS18L1, SSH2, ST18, ST3GAL1, ST3GAL6, STAC2, STAP1, STARD6, STAT2, STC1, STEAP1, STK32C, STK33, STK4,
STKLD1, STON1, STRA8, STRADB, SUCNR1, SULT1C3, SULT2A1, SUSD1, SUV39H2, SWI5, SYCE3, SYCN, SYCP2, SYNJ2, SYNPO2, SYPL2, SYTL3, TAB2, TACC2, TAF15, TAF1C, TAF3, TAGLN2, TARP, TARS3,
TAS2R13, TAS2R41, TAS2R9, TATDN2, TBC1D9B, TBX22, TBXA2R, TCF20, TCF4, TCFL5, TDRD10, TDRP, TEAD4, TEDC2, TERF2IP, TESPA1, TET2, TEX26, TEX36, TFPT, TGFA, TGM3, TGM5, THADA, THAP1,
THAP2, THAP5, THBD, THRAP3, THY1, TICRR, TIGAR, TIGD3, TIGD5, TIMP3, TJP3, TLCD3A, TLE1, TLR6, TM4SF1, TM4SF18, TM4SF20, TM6SF1, TMC3, TMC7, TMED8, TMEM108, TMEM125, TMEM130, TMEM132A,
TMEM132B, TMEM143, TMEM171, TMEM200C, TMEM212, TMEM215, TMEM238, TMEM25, TMEM252, TMEM255B, TMEM35B, TMEM52B, TMEM54, TMEM80, TMEM81, TMOD3, TMPRSS11E, TMPRSS12, TMPRSS6, TNF, TNFRSF10B, TNFRSF11A, TNFRSF11B, TNFRSF4, TNFRSF9,
TNFSF11, TNFSF13, TNFSF15, TNIP3, TNKS2, TNN, TNNI3, TNRC18, TNRC6A, TNS3, TNS4, TNXB, TOB2, TOGARAM1, TOGARAM2, TOM1, TOM1L1, TOPAZ1, TOPORS, TOX4, TP53BP1, TP53INP2, TPGS1, TPRN, TPX2,
TRA2B, TRANK1, TRAPPC3L, TREM2, TRERF1, TREX2, TRIB1, TRIL, TRIM14, TRIM24, TRIM28, TRIM29, TRIM50, TRIM63, TRIM66, TRIM69, TRIM72, TRIOBP, TRMT9B, TRPC3, TRPM2, TRPM6, TRPM8, TRPV2, TRPV3,
TSC22D1, TSC22D2, TSLIG3B, TSPAN2, TSPAN32, TSPAN8, TSPOAP1, TSSC4, TSTD2, TTBK2, TTC21A, TTC23L, TTC24, TUBB3, TUBB6, TULP1, TXLNB, TYMP, UBAP1L, UBAP2L, UBE2O, UBE2U, UBN1, UGT3A2, UHRF2,
UMOD, UNC13C, UNC45A, UPK1B, UPK3A, UPK3B, UQCR10, USF3, USP53, USP6NL, UTS2B, VGLL1, VPS13B, VSIG1, VSIG2, VSIG8, VSTM5, VWA3B, VWA5B1, VWCE, WBP2, WDR49, WDR72, WDR86, WDR88,
WNK2, WSB2, WWC2, YBX3, YWHAG, ZBBX, ZBED6, ZBTB12, ZBTB45, ZBTB6, ZBTB8B, ZBTB9, ZC3H12C, ZC3H4, ZC3H7B, ZFC3H1, ZFHX2, ZFP36, ZFP91, ZG16, ZHX1, ZHX3, ZMYM3, ZNF106, ZNF16,
ZNF189, ZNF219, ZNF236, ZNF276, ZNF292, ZNF30, ZNF34, ZNF385D, ZNF391, ZNF518A, ZNF521, ZNF534, ZNF574, ZNF581, ZNF585A, ZNF628, ZNF639, ZNF644, ZNF646, ZNF653, ZNF662, ZNF721, ZNF740, ZNF770, ZNF782,
ZNF836, ZNF865, ZP2, ZP4, ZSWIM1, ZSWIM3, ZSWIM4, ZSWIM9
